Disease: congenital myopathy 1B
Species: Mus musculus
Database: Alliance of Genome Resources disease annotations
Description: A congenital myopathy that is characterized by multiple areas of reduced mitochondrial oxidative activity running along a limited extent of the longitudinal axis of the muscle fiber, so-called 'minicores' and that has material basis in homozygous or compound heterozygous mutation in the RYR1 gene on chromosome 19q13. Multiminocore disease is broadly classified into four groups: classic form, moderate form with hand involvement, antenatal form with arthrogryposis multiplex congenita, and ophthalmoplegic form.
Identifier: DOID:0080991
Synonyms: autosomal recessive congenital myopathy 1B; CMYO1B; CMYP1B; CONGENITAL MULTICORE MYOPATHY WITH EXTERNAL OPHTHALMOPLEGIA; minicore disease; minicore myopathy
Parent terms: is a congenital myopathy; is a congenital structural myopathy; is a ophthalmoplegia
Evidence codes: IEA electronic annotation; TAS traceable author statement

Associated genes (1):
- Ryr1 (ryanodine receptor 1, skeletal muscle): implicated, TAS PMID:31044239; TAS PMID:32242214 | implicated via orthology, IEA based on RYR1 (Hsa)
